Organism: Homo sapiens
Source: miEAA, miRPathDB GO Biological process mature

microRNAs (5):
hsa-miR-138-5p hsa-miR-204-5p hsa-miR-302b-5p hsa-miR-302d-5p hsa-miR-605-3p

microRNA set: negative regulation of lymphangiogenesis
